# myotube cell development involved in skeletal muscle regeneration

Organism: Homo sapiens
Source: Gene Ontology annotations
Aspect: biological process
Evidence codes: IEA electronic annotation; ISS sequence or structural similarity

The process aimed at the progression of a myotube cell over time, from initial commitment of the cell to a specific fate, to the fully functional differentiated cell. This occurs as part of the process of skeletal muscle regeneration. Myotubes are multinucleated cells that are formed when proliferating myoblasts exit the cell cycle, differentiate and fuse.

Genes annotated directly (1):
- TMEM182 (transmembrane protein 182): involved in, ISS; IEA

Identifier: GO:0014906
Parent terms: is a myotube cell development; part of myotube differentiation involved in skeletal muscle regeneration
